DECITABINE
Homo sapiens, DGIdb

Targets (24):
- APC (APC regulator of Wnt signaling pathway): NCI
- CCND2 (cyclin D2): NCI
- CDA (cytidine deaminase): inhibitor; ChEMBL, GuideToPharmacology
- CDKN2D (cyclin dependent kinase inhibitor 2D): NCI
- CR2 (complement C3d receptor 2): NCI
- CTAG1B (cancer/testis antigen 1B): NCI
- CYP27B1 (cytochrome P450 family 27 subfamily B member 1): NCI
- DNMT1 (DNA methyltransferase 1): inhibitor; CIViC, ChEMBL, TEND, TdgClinicalTrial
- DNMT3A (DNA methyltransferase 3 alpha): inhibitor; CIViC, ChEMBL, JAX-CKB
- FLT3 (fms related receptor tyrosine kinase 3): JAX-CKB
- GMNN (geminin DNA replication inhibitor): DTC
- GSTP1 (glutathione S-transferase pi 1): NCI
- IDH1 (isocitrate dehydrogenase (NADP(+)) 1): JAX-CKB
- IDH2 (isocitrate dehydrogenase (NADP(+)) 2): JAX-CKB
- IL2RA (interleukin 2 receptor subunit alpha): NCI
- KRAS (KRas proto-oncogene, GTPase): CGI, CIViC
- LIF (LIF interleukin 6 family cytokine): NCI
- MAGEA1 (MAGE family member A1): NCI
- MUC2 (mucin 2, oligomeric mucus/gel-forming): NCI
- NR5A1 (nuclear receptor subfamily 5 group A member 1): NCI
- RB1 (RB transcriptional corepressor 1): JAX-CKB
- TGM2 (transglutaminase 2): NCI
- THBS1 (thrombospondin 1): NCI
- TP53 (tumor protein p53): CGI, JAX-CKB
